# X-linked adrenal hypoplasia congenita

Organism: Rattus norvegicus
Source: Rat Genome Database disease ontology annotations
Evidence codes: ISO sequence orthology; ISS sequence or structural similarity

An adrenal cortical hypofunction that is characterized by a reduction in adrenal gland function resulting from incomplete development of the adrenal cortex and has material basis in the nuclear receptor NR0B1 (DAX1) gene.

Genes annotated directly (1):
- Nr0b1 (nuclear receptor subfamily 0, group B, member 1): ISO from OMIM; ISO from ClinVar PMID:10210708; ISS from MouseDO

Identifier: DOID:0080156
Synonyms: adrenal hypoplasia congenita; AHC; AHCH; AHC WITH HHG; AHC with isolated gonadotropin deficiency; AHX
Parent terms: is a X-linked recessive disease; is a adrenal cortical hypofunction; is a Adrenal Insufficiency
